Aminocaproic Acid Action Pathway
Mus musculus, PathWhiz, Enrichment Map gene sets

Identifier: PW000308
Note: members projected from human orthologs

Genes (20):
F2, F9, F10, F11, F12, F5, Klkb1, F3, Plg, F8, Vkorc1, F13b, F13a1, Ggcx, Fga, F7, Plat, Fgb, Col1a1, Fgg
